ZNF705A (zinc finger protein 705A)
Homo sapiens, ChEA3 tissue library, pancreas

Content: genes co-expressed with the factor in samples of this tissue

Co-expressed genes (300):
LL22NC03-75A1.9, TRAJ24, OR10Z1, IGHD3-9, PAXBP1P1, RP11-73B8.3, RP11-2A1.1, OR5T3, TRDJ2, RPL5P16, RP11-517A5.6, IGLV3-13, RP11-350E12.6, REXO1L12P, MAGEB16, HMGB3P21, BRWD1P3, UGT2A2, OR52E7P, CRIPTOP1, CRYBA4, OR6C3, RPL12P5, CEACAMP3, IGKV2D-30,
RP11-432M8.13, DCAF8L1, RP5-908D6.1, RP11-18O15.1, CTD-2060C23.1, RP11-312A15.3, OR5AK4P, DDX43P1, DUX4L27, RP11-583F24.7, IGHV4-28, TRAV36DV7, IGKJ3, RP11-64B16.2, TCHHL1, RP11-321E2.7, TRAV8-3, RP11-346E8.1, GIMAP3P, PSAT1P3, RP11-81M19.3, TRIM51FP, TRAV41, IGKV1D-27, RP11-321E2.8,
TET1P1, OR51B6, GAGE12E, CA5AP1, RSU1P3, TRAV6, TRBV1, TRIM42, TRBV4-2, RP11-402P6.15, RBM22P13, GALP, SOCS2P2, CLEC12B, RP11-8H2.1, PRSS37, SKA2P1, CRYBB1, FBXO36P1, KRTAP3-3, PCOTH, IFNG, IGKJ1, SPRR2B, KIR3DL2,
RP11-1281K21.1, RP11-820K3.4, TRPC3, SIGLEC22P, IRX1P1, BTBD6P1, AC009065.1, AC104389.1, GOLGA8O, MS4A15, WASF4P, IGKV2D-28, IGKV2-29, IGLV2-8, TPRX1, SDR9C7, AC098824.6, IGKV2-30, LINC00266-2P, TAS2R6P, ETV3L, TMEM185AP1, USP12PX, KIR2DP1, PSMC1P12,
FRMPD2B, DCANP1, ZBTB8OSP2, IFNA20P, AF196972.3, TRGC1, NLRP14, HBG2, TRBV14, DCDC2C, TRAV26-1, RP11-212D19.4, AC079248.1, DUX4L9, UBTFL8, TRAV9-2, PIP, RP3-400B16.2, TRAV13-2, HBZ, UPP2, NCR3, CRTAM, AC018755.18, PRG2,
GZMB, THAP12P1, RP1-34B20.4, SNX29P1, CLECL1, ZNF736P9Y, CLEC4M, SNHG28, TRGV8, RPL7P42, NME8, XXBAC-BPG116M5.17, TIGD7, MLLT3, LIPJ, RP11-100G15.7, NRN1, CTD-2349P21.1, PREX2, EPX, RPL29P24, THRSP, FAM9C, OR11H7, TRDC,
IL2RA, NINJ2, RP11-369J21.13, AC079325.6, IGHE, RP11-20I23.1, ADH1B, CCDC178, HNRNPA1P21, ENPP7P1, FUT7, LPL, FGFBP2, DNAH8, HELT, TRGV5P, CLEC10A, CHRNA9, IGHV1-3, UTS2, FOXB2, TLR8, CD5L, TNMD, TCL1B,
HERC2P7, TRBV19, CGNL1, RP11-730A19.9, PAQR9, KIR2DL3, RP11-849F2.7, VPREB3, CH17-262H11.1, CD247, C1orf115, JCHAIN, RHOQP3, NR5A1, MAP2K5, PVRIG, OR13D3P, TPTE2P5, RPL7AP6, GYPE, RNASE3, RP11-458D21.5, C9, ZNF14, AHSP,
ECSCR, PTMAP4, GLYATL1B, RASSF3, CLEC3B, BPGM, FOXP3, ERG, TRGV5, GZMA, HBG1, CX3CR1, FASLG, TRBJ2-6, RPS3AP6, RP11-321E2.2, ACSM5, GYPA, NKG7, CCL14, LDB2, ZCCHC7, RP11-582E3.4, VN1R110P, PKD1L3,
OMD, TRAV8-1, LHX6, C2CD4D, PDE6C, NPHP3-ACAD11, ART4, KLRC4-KLRK1, TCP11L2, RP11-5A11.1, LILRA1, PPP1R16B, GNA14, H1-3, SASH3, AC127070.1, CH17-212P11.4, RP11-173M1.5, CD160, BMS1P7, TPT1, RP11-216L13.16, CD28, RP11-693N9.2, CYSLTR2,
TLL1, ZNF366, ARHGEF6, PNRC1, PTPN22, RPL22, IGHV5-78, SLAMF7, CTD-3105H18.4, EVI2B, CASP1, TTLL11, CLEC7A, MEOX2, H4C13, ABCC13, GOLGA8S, RABEP1, RPL34P27, SMG1P6, GGACT, IGLV1-47, RANP5, CCDC192, IGLL5,
AL513412.1, RP11-403I13.4, BCL6B, RP4-673D20.3, ZNF75A, HIGD2B, MBNL3, IGLV2-5, JCAD, IKZF1, ADGRE1, TRAV4, EEF1GP2, FTH1P22, TRAC, TRAV38-1, PTPRQ, H3C11, SYN3, GIMAP6, ZEB1, PALMD, CD244, GVINP1, GIMAP7
